spinocerebellar ataxia 10
Drosophila melanogaster, Alliance of Genome Resources disease annotations

An autosomal dominant cerebellar ataxia that is characterized by gait ataxia, upper-limb ataxia, dysarthria and dysphagia, has material basis in mutation in the ATXN10 gene.

Identifier: DOID:0050960
Synonyms: ATXN10-RELATED DISORDER; SCA10; spinocerebellar ataxia type 10
Parent terms: is a autosomal dominant cerebellar ataxia
Evidence codes: IEA electronic annotation

Associated genes (1):
- CG4975 (uncharacterized protein): implicated via orthology, IEA based on ATXN10 (Hsa)
